# protein activity: decreased (oleic acid)

Organism: Saccharomyces cerevisiae S288C
Source: Saccharomyces Genome Database phenotype annotations

Genes whose perturbation gives this phenotype (1):
- PIP2 (oleate-activated transcription factor PIP2): null, classical genetics, decreased activity relative to wt when cells are grown in medium containing oleic acid PMID:8670793

Parent terms: is a protein activity: decreased
